GO term: ornithine decarboxylase activator activity
Species: Danio rerio
Database: Gene Ontology annotations
Description: Binds to and increases ornithine decarboxylase activity.
Identifier: GO:0042978
Parent terms: is a enzyme activator activity; is a ornithine decarboxylase regulator activity
Aspect: molecular function
Evidence codes: IBA biological aspect of ancestor; IEA electronic annotation

Genes annotated directly (2):
- azin1b (antizyme inhibitor 1b): enables, IEA; IBA
- azin1a (antizyme inhibitor 1a): enables, IBA
